Organism: Sus scrofa
Source: Gene Ontology annotations
Aspect: biological process
Evidence codes: IBA biological aspect of ancestor; IEA electronic annotation; IMP mutant phenotype; ISS sequence or structural similarity

Genes annotated directly (3):
- ARHGEF2 (Rho/Rac guanine nucleotide exchange factor 2): involved in, IMP PMID:23389627
- DAG1 (dystroglycan 1): involved in, ISS
- TNS3 (tensin 3): involved in, IBA

Genes annotated directly: involved in, IEA (12):
- CRK (CRK proto-oncogene, adaptor protein)
- CRKL (CRK like proto-oncogene, adaptor protein)
- FNTA (farnesyltransferase, CAAX box, subunit alpha)
- LAMA1 (laminin subunit alpha 1)
- LRP4 (LDL receptor related protein 4)
- MUSK (muscle associated receptor tyrosine kinase)
- PIK3CB (phosphatidylinositol-4,5-bisphosphate 3-kinase catalytic subunit beta)
- PIK3CG (phosphatidylinositol-4,5-bisphosphate 3-kinase catalytic subunit gamma)
- RASGRF1 (Ras protein specific guanine nucleotide releasing factor 1)
- SRC (SRC proto-oncogene, non-receptor tyrosine kinase)
- TEK (TEK receptor tyrosine kinase)
- WNT5A (Wnt family member 5A)

GO term: positive regulation of Rac protein signal transduction
Any process that activates or increases the frequency, rate or extent of Rac protein signal transduction.
Identifier: GO:0035022
Synonyms: up regulation of Rac protein signal transduction; up-regulation of Rac protein signal transduction; upregulation of Rac protein signal transduction
Parent terms: is a regulation of Rac protein signal transduction; is a positive regulation of small GTPase mediated signal transduction
Regulates: positively regulates Rac protein signal transduction
